Gene set: Extramedullary Hematopoiesis
Species: Homo sapiens
Database: Harmonizome dataset DisGeNET Gene-Disease Associations
Description: The process of hematopoiesis occurring outside of the bone marrow (in the liver, thymus, and spleen) in the postnatal organisms. (Human Phenotype Ontology, HP_0001978)
Link: https://www.disgenet.org/browser/0/1/0/C0015366
Set type: disease
Association: gene-disease associations curated from genetic association studies
Measurement: genetic association by data aggregation from genome-wide association and other genetic association studies

Genes (51):
ABCA1 ABCG1 ANKRD26 ARID2 BMI1 CALR CD34 COX8A CSF3 CXCL12 CXCR4 CYP27A1 EPO ERFE ESR1 FLT1 GATA1 GDF15 HAMP HIF1A IFNAR1 IFNG IL23A IL2RA IL6
JAK2 KDM6A KRAS LEPR MAP2K7 MPO MYH9 NPM1 PROC RBM38 RUNX2 SETD2 STAT1 TET2 TFRC TLR9 TLX1 TNF TRAF6 TRNT1 TSLP VEGFA VPS45 VWF XPR1
ZEB2
